MYBL2 (MYB proto-oncogene like 2)
Homo sapiens, ChEA3 tissue library, hematopoietic

Content: genes co-expressed with the factor in samples of this tissue

Co-expressed genes (300):
KIFC1, DYNC2I2, RRM2, H2AX, TTLL12, KHSRP, ATAD3A, CDCA5, PKMYT1, CDCA2, HDGF, PSMD3, UBE2S, CHAF1A, UBE2M, PCNA, MAZ, PLK1, KIF2C, ASF1B, LMNB2, KIF22, HMGA1, RECQL4, LRRC59,
PTBP1, HMGB2, IDH2, SLC1A5, EIF5A, ARHGAP19, ALYREF, TUBB4B, TRIM28, MCM4, HIRA, CDKN2C, TACC3, TYMS, TOMM40, SLC7A5, LMNB1, SSRP1, CDT1, SLC38A5, RRS1, DNMT1, CARM1, GLI4, MKI67,
RANGAP1, CALM3, CLTA, ICMT, CCNA2, AQP1, EIF4G1, SCAF1, DHFR, CHTF18, SLC25A10, PRPF19, ATRIP, CDC34, ZNF777, LONP1, MTA2, SENP3, KIF20A, TOP2A, HASPIN, SCRIB, VARS1, TUBB, FTCD,
NELFB, EML3, SF3A2, MCM2, PCYT2, SERPINH1P1, BAHD1, NACC1, F8A1, NDOR1, PRRC2A, RAC3, CCNF, CLUH, TUBA1B, GMEB2, AURKB, RACGAP1, SLC7A1, PIK3R2, RBM42, DSCC1, LIG1, SMARCA4, ILF3,
C6orf47, OSTCP6, RPS29P24, KCNH2, ATXN2L, RPL36P19, MRPL12, CHERP, RHAG, HMGB3P9, BCO1, RPS2, CPOX, SREBF1, CDC20, USP5, WDR5, ST6GALNAC4, ELK1, BOP1, NUP62, DAZAP1, CDK1, SLC6A8, HK1,
PIM1, U2AF2, TPX2, NECTIN1, DHRS13, STK11, RAVER1, CYC1, SH3GLB2, PCOTH, AC087163.3, WBP1LP2, FASN, TMUB1, PRTN3, AC004461.4, NUSAP1, SLIT1, TRAF7, FDXR, EIF2AK1, SRRT, HCFC1, FOXM1, GSK3A,
EIF3B, RP11-344A7.1, TSPAN17, UPF3AP3, NCAPD2, MELK, SCARB1, KIF18B, UPF1, UBTF, YBX1, RALY, AC093899.3, AC005102.1, BSG, ZWINT, DCAF15, MGAT3, BAG6, LYL1, HNRNPUL2-BSCL2, DDX54, SHLD1, NFU1P1, BLVRB,
GPATCH3, ISOC2, RANBP1, MKNK2, HNRNPL, STIP1, SMC4, AP3D1, RP11-805F19.4, HSBP1P1, LSM4, DDB1, BSX, RABL6, OR11H4, RP11-343C2.11, E2F1, BAGE5, DNAJB2, NSD2, KLF16, CCDC106, UBAC1, HNRNPUL1, PPOX,
ATP1A1, PACSIN3, SNRPA, ARHGDIA, SLC19A1, KLF1, RP11-561C5.1, TRIB3, C1QBP, RAB3IL1, ZNF653, IRAK1, SLC2A4RG, CEP131, VCP, ASCL2, PPP6R1, SLC6A9, ESRRA, AARS1, DOT1L, ZNF598, SND1, SREBF2, TESC,
LRP5, ODC1, SCD, TUBA1C, HES6, DUT, HNRNPM, PFN1, RP11-341G5.2, EIF4H, ELAVL1, NOC2L, SDF4, SPINDOC, TMPO, PAQR4, ECI1, ESPL1, CELSR2, TMEM63B, INCENP, SLC4A2, NSMF, CDCA8, SNRPB,
RCC2, ERF, YKT6, MTA1, MTSS2, FBXL19, GOLGA2P7, ANP32B, ENDOG, ABCB10, EZH2, P4HB, DNM2, HNRNPAB, HMGA1P1, AP2A1, PPP1R14B, MAD2L2, ARVCF, PYCR2, GNG13, NCAPG, GARS1, HYOU1, IL6RP1,
MRM1, UBL4A, ZNF768, MAP2K2, PCBP1, ANLN, MRPL35, WDR18, FADS2, PRC1, PRELID1, PPP2CB, DHCR7, PELP1, KIF11, TPRN, SLC2A1, TMEM250, ARHGAP23, ASPNAT, CNOT3, CHAC1, SPTB, PES1, RP11-503I22.2
